Organism: Homo sapiens
Source: Harmonizome dataset GDSC Cell Line Gene Expression Profiles
Set type: cell line
Association: gene-cell line associations by differential expression of gene across cell lines
Measurement: gene expression by microarray

High expression (273):
HIBCH, SAMM50, CEACAM1, NQO2, PLA1A, SIRAL2, BIRC7, SGCD, ATG4B, ITGB1BP1, UBXN8, SS18L1, SORT1, CTSZ, KCNAB2, PSMD1, BAAT, BCL2L13, GPR137B, TESK2, KIF3C, SPON2, MBP, SIRPA, CCL18,
STX7, RGS12, TRPM1, TNS1, PTCRA, ARFGEF2, ATP6V1E1, NT5DC3, ACYP2, MAPK1, TIMM10B, NUP50, USP48, APOLD1, EIF5A2, TSG101, FYCO1, FARP2, BCAS3, OSTM1, MYEF2, PMP2, MLANA, AMDHD2, HTR2B,
TRAK2, RPH3A, ZBTB24, SLC41A3, ATOX1, ZNF143, LAMP2, INPP4B, PSMD6, CAPG, SMPD2, DDT, NPAT, MYO9B, CARD14, DNASE2B, ATP6V1H, TBC1D16, PHF20, DYNC1LI2, PGAP6, QPCTL, BTN2A2, CPN1, RHOQ,
AKR1A1, PDE3B, ZNF280A, TRPV2, ADAM23, HMG20B, SPSB1, SLC7A8, HSD17B12, KIN, MYH10, LINS1, CTSK, RPL23AP7, GSTO1, ARSB, ACP5, UBA3, MREG, PACSIN2, SMPDL3A, TNFRSF14, HTRA2, ARMC9, DSTYK,
PROS1, PIGK, MITF, ST13, PLA2G6, MFGE8, SMARCAL1, TTC3, MORC1, PRKD3, GNPTAB, ST8SIA1, RAB32, ATOSB, MICAL1, UFD1, CDS2, NR4A3, CBX7, HPS5, A2M, CD68, KCNAB1, ABCD1, CHST11,
BTD, QPCT, CDK5R1, PEPD, PAX3, SGK1, PCSK2, KRTAP5-8, SLC27A3, TIMP2, PLXNC1, SMC5, PIK3CB, HAS2, CLDN14, TMEM140, RALB, KLHL21, PMEL, ITIH5, PNPLA3, ARSA, RLBP1, OCA2, FRMD4B,
HEXA, CRTC3, RAB27A, TDRD3, SLC45A2, SOX10, SNCA, TNC, ANKS1A, UBR4, LMF2, CYP27A1, TDRD7, TTN, DEPDC5, QDPR, KCNJ13, GPR143, SLC31A1, ZZZ3, GPR161, DIP2C, NARS2, CITED1, PI4KA,
COMT, DDI2, IER3IP1, TMEM33, COMMD9, MCAM, SCUBE2, MYO1D, PARL, HADHB, PIK3R3, AP1S2, GM2A, ZFYVE16, MAD2L1BP, MYO5A, ANKRD28, IL1RAPL1, OR7E156P, WIPI1, GOLGB1, MICAL3, GMPR, VPS33B, MGAT1,
SLC1A4, SNU13, PARK7, PEX26, ABCB6, HSD17B1, FIG4, FBXO7, FER, CAP1, ROPN1B, SWAP70, SEC22B, SDHB, AP3M2, MAFF, DGUOK, PI15, SOAT1, ATP6V1B2, RGS10, LUZP1, NPPC, ETV5, SLC16A6,
CDC16, PTTG1IP, SAMD4A, MPV17, PCGF1, SASH1, MELTF, PLEKHO2, BEST1, DEXI, PSMA7, HABP4, KLHL7, UFC1, ENTPD1, TTLL4, MC1R, RNF13, TXNL4A, CERK, VAT1, CLCN7, LAMTOR5, SDC3, TRMT2A,
IQGAP1, NAGLU, METTL9, COPG1, CIT, EDNRB, CAPN3, GSK3B, PIR, ACOT7, PANK2, COPS8, SLC19A2, CDK2, IGF2R, TYRP1, RETSAT, ELOA, NAGA, TULP4, CPQ, TSNAX, TRPV4

Low expression (329):
SSRP1, PCSK6, MRPL58, ACTA2, PRPSAP1, NUP160, ADGRF5, FA2H, MDM4, ZNF750, NHLRC2, ABCF2, R3HCC1, DENND2A, FLNB, CREBZF, DNAH17, PTGES2, SPOCK2, ATG13, SLC13A1, ERMAP, WNT2B, TNFRSF9, AGO4,
GSTT1, HRH1, SLC25A23, HTR1D, SLC4A8, EIF4H, ST7L, E2F5, SERPINA2, JAG2, GOT2, AGER, N4BP2L1, EDNRA, HYAL3, DAPP1, NACA2, KIAA0232, EFHC2, TSGA10, MMP27, GPR25, THAP12, CRCP, BATF3,
AIPL1, MVB12B, SSX2, TRIM8, TLE4, LRRTM4, MRPL48, RTN3, DPY19L1P1, BAD, STAR, TYW1, TSNAXIP1, HSPB6, H2BC17, NNAT, SLC6A9, LMTK2, ABLIM1, MARK2, ZNF550, KCNIP4, IGHM, ASF1A, TACSTD2,
PMCHL1, BANF1, AGTR2, NFYB, TFF2, DGKZ, PLGLA, ALDH5A1, PRRG4, TBR1, PLEKHG6, BCAS1, MTHFSD, IL19, LHCGR, GPR183, PRMT5, SLC2A8, DACH1, OCLM, NDUFV1, GUCY2F, ZBTB3, GUCY1A1, COA4,
GRTP1, ZNF623, TBXAS1, LPCAT3, SLC6A20, TMC7, GPR45, MRPS2, IGHD, DUSP7, DDX41, ADAMTS12, MAFG, TUBGCP3, STMN3, CRLF2, UTRN, EIF6, UGT8, TRIM31, NKX3-2, WNT5A, SLC35A3, ABT1, TOP1,
GJA10, GTF2H4, PRRX1, APLP2, MAP9, NEK3, CTRC, ABCA1, CLIC3, ZNF212, TAC1, FZD10, APOM, FSCN1, PTPN22, MRPL11, PPP1R12A, FAT4, CAPN6, SNED1, KDM2A, PCDH11Y, LENEP, IL4R, AKR1C3,
GSE1, POSTN, NAT10, ZNF3, PADI1, SAP30BP, RANBP6, PPP1CA, CBX5, ZNF41, CNOT2, DUSP2, PPP1R9A, EPS8L2, CABYR, ZNF629, PRB4, ARR3, NAALAD2, RHAG, ABCG2, PDYN, ATP2B3, MBTPS2, TRAT1,
TNFRSF25, PRR15L, LSM6, ZNF768, DNAJC24, PTPN6, AKR1B10, MXRA8, ATP6V1B1, VNN2, PPP2R1A, ARFGAP2, CDC42SE2, DCUN1D2, FEZF2, TP63, CHI3L1, PLXNA3, PTGIS, MUS81, FJX1, RND2, PPP1R14B, LPL, ALS2CL,
HDAC11, AKTIP, TRPS1, MYL6, DPF2, RAPGEF3, NMB, IL2, CDR2L, PDS5A, MLH3, MUSK, PAXIP1, GPX2, POU2F2, PADI2, OPLAH, MCL1, TMPRSS2, HOXA2, STYXL1, GAL, ACE2, TMEM132A, SLC29A3,
PAIP1, MUC7, SPIB, STEAP3, ACOX2, STC2, ITGB6, ERAL1, SFPQ, ZEB1, STC1, PDE7B, DPF3, CXCL3, CIAPIN1, BRDT, TFR2, PHKB, NTNG1, CALB2, MICU1, HAAO, PMS2P2, LBR, AGAP2,
HCRTR2, DUSP12, DENND4B, GLRA2, PRDM10, HLA-DQB2, DCAF10, ARL6IP4, GRK2, ZNF701, FOXJ1, NCF2, GALNT7, MMRN1, MRPS6, ADAM15, CTCF, IGHV1-69, NKX2-1, PCID2, PTN, TUBB2B, C1QB, NPAS3, ZNF614,
PTPRN2, TP53I11, SUZ12P1, PNPLA2, CEP290, CXCL13, MAK, TRPM6, CEACAM4, PRKAG2, MAP3K4, POLR2G, DIXDC1, EYA2, LYN, C7, MAGEC3, ARHGEF10L, APPL1, MMP15, ST18, TBXA2R, ATF6, SNRPN, MED13L,
MED6, NMBR, TFCP2L1, PDPN, CIITA, MACROH2A1, BRD7, SLC25A37, COL4A1, GPR88, WNT2, KCNA5, NSD2, SH2D1A, APOH, EPS8L3, IPCEF1, RAD9A, SUPT16H, KCNH7, CELF1, EPHA1, PCDHB6, TTBK2, PCDHA9,
LPO, TPBG, BMS1, RFWD3

Gene list: SK-MEL-28
